Organism: Homo sapiens
Source: Probes & Drugs

Targets (11):
- L3MBTL1 (L3MBTL histone methyl-lysine binding protein 1): biochemical pActivity 4.6
- TGR: biochemical pActivity 4.35
- POLB (DNA polymerase beta): biochemical pActivity 4.7
- LEF: biochemical pActivity 6.5
- RORC (RAR related orphan receptor C): biochemical pActivity 5.0
- SCARB1 (scavenger receptor class B member 1): cellular pActivity 4.47
- MAPK1 (mitogen-activated protein kinase 1): biochemical pActivity 4.5
- FFP: biochemical pActivity 4.35
- ALDH1A1 (aldehyde dehydrogenase 1 family member A1): biochemical pActivity 4.6
- HSD17B10 (hydroxysteroid 17-beta dehydrogenase 10): biochemical pActivity 4.5
- PKM (pyruvate kinase M1/2): biochemical pActivity 4.55

Compound: WAY-329485
